Entorhinal area, lateral part, layer 2a
Mus musculus (genes given as human orthologs), Harmonizome dataset Allen Brain Atlas Adult Mouse Brain Tissue Gene Expression Profiles

Set type: tissue
Association: gene-tissue associations by differential expression of gene across tissues
Measurement: gene expression by in situ hybridization

High expression (1393):
POU2AF3, ANKEF1, FBXW2, CENPB, GORASP1, ARSA, STARD7, MAF1, PIM2, MUCL3, FTSJ3, DR1, PRPF6, DNASE2B, C8orf34, PDE6D, TAF9, DHX36, MSC, CBX3, TMEM247, USP30, MAPK14, MYL6, UTP14A,
GPR61, KCNN4, APEX1, IRGC, DSTYK, PTPN23, KPNB1, GTF3C1, SLC17A4, SEC16A, LLGL2, TMEM38A, AKIRIN1, DOHH, DNAJA3, RBFOX2, MACO1, KDELR1, CEP250, BARX2, TBC1D10B, STX11, SOX12, RSPO2, LIMA1,
BEND7, PRDM10, DPM2, HNRNPUL2, TGFB3, DARS2, CENPC, MAPK7, METRNL, ZC3H12A, OSGIN2, MOB1A, TCEAL6, DNAJC28, C12orf42, ATP13A3, BOP1, DRP2, TMEM245, EPHA3, EMC4, ATP5IF1, NPM2, KIF2B, SIX1,
MDFIC, YPEL1, SIGLEC9, SP7, GMIP, GOPC, MEP1B, PSMD3, SLC6A17, RNF10, HACD1, UIMC1, ANKRD26, SLC35A1, MED24, SLC4A10, GRPR, PRRC2B, HOOK2, CNBD2, GSTK1, PIK3AP1, CLIP2, PGCKA1, MCRIP2,
TM9SF3, NUB1, GJB2, SRP14, TRPC5, RIOX2, HHIPL2, FBXO45, PQBP1, DHDH, MAN1B1, XPO7, THRA, FAM124A, CREB3, NEDD8, STAMBP, ARHGEF9, GIMAP4, FUCA2, PDE11A, PTPN14, C11orf58, SAMD4B, MTFP1,
MRPL57, CDH2, KRI1, MRPS33, FEM1A, TP53I11, CASP3, MSL2, TUSC1, CETN3, CETN2, DNAJB12, RING1, EPS8L3, ZBTB34, USP7, DIS3L2, NCOA2, ZBTB7B, TRIM24, RCVRN, NR4A2, FCMR, PTRH2, PRLHR,
MAP2K4, ZNF771, GON4L, SHMT1, IFT38, FBXL5, MYH11, MMADHC, IL27, CHRD, EPG5, SLC26A2, ERF, RHBDF1, SNAPC1, DHX32, MDC1, DCT, LUZP2, DOCK3, PDK1, GSTM2, MSTN, SLC9A4, ASGR1,
SNX12, FBXO22, TBC1D19, SLC52A2, PADI6, PRSS22, PCDHB14, NDEL1, KANSL1L, C16orf96, B3GALT4, DCN, ZMAT2, BCDIN3D, RNF25, USP15, TERF1, SH3BP1, ATG12, ZNF236, FSD2, ATP5F1D, SLC2A3, CPPED1, STK40,
MICU2, FBXL6, SLC27A3, FKBP6, H2AC25, MEA1, PBX2, BNIP1, ADCY3, APOM, ANKRD46, RARG, OSBP, RPL3L, LHFPL1, ASF1B, ECSCR, PCDHA12, CIMAP1D, ARFIP2, NOTUM, SSTR1, COPZ2, SLC26A8, TFIP11,
PAICS, CDCA2, RXRB, SLC19A2, TTC5, PSPH, NOL11, IGFBPL1, FBRS, DNAJC13, WDR18, AGTR1, SELENOT, KCTD14, EIF2AK4, ARFGAP3, NEIL3, PRKCZ, NEIL1, OCRL, EMC2, GALNT18, NYAP1, HSD17B10, CCDC148,
TRMT1, UBE2Q1, NACC1, LARP1, ANKRD10, PXMP2, TOPORS, USP27X, USP10, ODR4, VCP, CTDSP2, GATB, CENPT, LIG4, DAP3, ECD, AASDH, KIF27, RASEF, SLC34A2, TEX38, FGD2, STN1, PIAS4,
CEP152, SKIC8, NOP56, AMZ2, ING2, RRP12, GNPNAT1, DRC4, SEC22A, LHX2, RAB43, MPV17, TBCCD1, ASTL, SCN4A, HSPA1L, E2F4, BCL2L11, PAX9, MTCL3, RPS24, GMPR2, CALHM4, PLPBP, OSBPL10,
LETM2, GPR85, ARID4B, CCDC73, CCT2, SOX6, ANAPC16, A1CF, WDSUB1, RHBDL3, KRT79, TIMM8B, POC1A, PYGO2, KRT82, PHF10, TPM3, R3HDM4, MYO5A, WAC, RSRC1, CCNY, ABHD6, SHTN1, ENSA,
REXO2, EPC1, PPP4R3B, ZNF319, FFAR2, IFT56, PPP1R15B, MMP3, ADGRB1, BKGD, PIGW, SIRT3, CPT1C, RARS2, ZFP92, KIF15, SCLY, ZNF697, HM13, PDE4A, TPP1, HTRA4, MEP1A, MRPS31, TMEM144,
FAM149B1, HSH2D, PALM2AKAP2, TRPS1, PODNL1, ZNF449, GSK3B, COMMD10, MCEMP1, EZH2, TBX3, CCDC22, DNAAF6, EIF3G, CCDC59, MRPL36, CYBA, PTGES3L, FSTL3, UBA2, SENP8, MRPL44, ARHGEF28, ZNF280B, SLC38A7,
ERICH3, FH, LCLAT1, BHLHE23, PPP1R1A, JUNB, DSC1, ZNF512B, PCK2, PRSS38, PCDHGA12, PTPN6, TMEM255B, HIC1, SCN2A, KCNC4, SBF1, LRFN4, VAMP4, SSNA1, TRIM56, PODN, ZC3H11A, ZNF281, CREM,
NME4, RRP7A, ZNF648, PRPF39, ETS1, ZNF239, LARGE1, RP2, OLFML3, CSTF3, C1orf116, ABCA8, IDH3A, CORO1A, CHURC1, EPHA5, HIF1A, TPI1, MDK, IFT172, LTF, TICAM2, RPS7, RBM45, TIMP2,
ANAPC7, DIO3, MYBBP1A, ZSWIM8, LAT2, LACTB, ATP6V1C1, WWTR1, CD40LG, CNGA2, THOC3, ING4, TMC6, TENM4, HPS4, NFKBIZ, ZBTB40, MAPK3, RPUSD4, FBH1, RNF146, CNRIP1, RNF130, APBB1IP, PYGO1,
SSU72, CAVIN2, PLBD1, PDIA6, BID, ABHD16A, LAMTOR1, SPTLC1, BAG5, TIMM22, ZNF277, ZNF346, JAG2, HSD3B1, ETFDH, SPNS2, POLD4, SRGAP3, MVP, NAA15, GABPB2, CLN6, KIF22, OLFML2B, ODAPH,
HAX1, HOXA7, RAB4B, EIF2B2, DPF2, NTSR1, YIPF5, FAM219B, TOGARAM2, UEVLD, PRKAA2, FAM135B, NCAM2, GCC2, ALAS1, HTR4, ARHGDIA, SAA1, PKM, PREP, ATG16L1, HMCES, ABTB1, LIM2, DMWD,
SBDS, TRIM25, RAC1, PRKCE, TNNI3, EFNA1, HSPA14, SLF2, CACNA1E, PSMA5, CALML5, ARSB, UGT1A3, SSH1, MED20, SH3BP4, CABIN1, ERCC1, AP3M1, CNTNAP3, CLRN3, GRM7, ACTC1, DZIP1L, DNAH5,
SUCNR1, GOLM2, ITIH1, CCDC146, YLPM1, NTF3, CDK5RAP3, PPOX, DPCD, LIME1, FGL1, NCAN, NUDT3, JAZF1, EDF1, PPP1R9B, IL2RG, TRAPPC6B, ATG10, CD2BP2, COX16, RABL3, STRIP1, COPE, PTX3,
PPP2CA, ZDHHC5, EIF2B1, EPHA6, ZFR2, PALS1, PSMD2, CD44, PATZ1, YJU2, CYP4A22, PTPRG, FGF12, DSC3, DDHD2, ARID5A, MAFF, CMBL, ADCY8, ADRM1, CTSA, ANKS3, DCAF12L2, IFT22, LOC728637,
SEPHS2, DDX51, TRAM2, E2F2, BTLA, RBCK1, CCDC39, MFGE8, PPM1D, ADGRG2, KRT23, CENATAC, VSIG8, TMEM170A, C1orf74, CBR1, MCPH1, ENTR1, CNPY3, MCM5, CHST9, WIPI2, MYOG, POLE3, ZMYM6,
CNIH4, PIGA, PARD3B, ZBTB18, CAMK2A, TRUB2, KLF5, TAF7L, SLC35E1, RBM10, CNEP1R1, NCKAP1, UBIAD1, MPG, NPPC, C1orf210, AP3B1, ENOPH1, GPR45, CYB561, PGM2L1, IFNGR1, SLC25A32, SLC25A44, ITGA2B,
TMEM165, HBS1L, EEIG1, ENTPD6, USP13, SPAG11B, SOCS2, AIPL1, SLC44A3, RNF166, PAPOLG, SIGLEC10, RIPOR2, CLDN9, VARS2, RICTOR, GDF9, PRCP, PAK2, EPB42, RCSD1, CCDC169, AKAP11, LANCL1, CTF1,
NOAZFP, DDX54, RAB7A, SLC51B, ANKZF1, BCL2L2, SERTM1, HNRNPD, DOK2, IL13, SLC17A9, NOS3, TSC22D2, FOXB1, SLC6A7, PNLIPRP1, CASTOR1, HMBS, ACVR2A, OTUB2, NAGA, OCLN, CAMKK1, PRKRIP1, PMM1,
ZBTB10, GABPB1, TCF4, NOX3, UCMA, INIP, MRAS, PCLAF, ATXN7L2, PFKFB4, TWIST2, MPDU1, ACTR1B, TMEM177, ABRA, HSD3B7, DENND1A, BMAL1, MPL, CLSPN, LY96, NLGN2, CRK, XKR8, QTRT1,
ELK1, MLIP, CCDC182, CD207, FOXD3, SPRY1, SPMIP3, SERINC1, RASAL1, PGM2, TUT1, CHUK, ADGRL2, TEDC2, COX6B2, MYH3, ERP27, FAM178B, FKBP14, TSPAN13, CKAP2, TNXB, SLC25A22, ABHD16B, AP3M2,
NTMT1, ZNF717, CRACR2B, ST3GAL5, HORMAD2, FLVCR1, DUSP4, JMJD4, TM4SF5, DSTN, HIPK4, IP6K3, XKR7, RNF122, IL4R, ZNF652, OTOA, CEP170B, GATA6, NAPA, HOXD1, C1orf115, PSMD4, ENDOV, FAM167B,
ZNF226, DPM1, ORC4, SOX18, NOL10, RGS7BP, TMEM39B, UNC5D, USH1C, XRCC1, TOB1, MRPL55, MRPL27, TFDP2, SLC35D3, VPS26A, GPX6, MGST3, HSPB6, CTPS2, NANS, TRIM3, BMAL2, L3MBTL1, ADAMTS12,
PIH1D1, ARGLU1, ZDHHC13, CLCN2, BIRC7, PHF23, PSMB5, TPX2, KLHL14, CLDN6, MMRN2, MZB1, FIMP1, RNF185, ANGPT2, MED30, BACH2, ADAM33, RTP4, XPOT, NMUR1, DES, KHDRBS1, UGP2, MALSU1,
ZNF322, NUDT21, ESS2, C5, SPPL3, SUGCT, NKAIN1, SYT13, NDUFV2, GTF2A2, CCN3, ZBTB48, TRARG1, KCNJ9, EIF3B, PDGFA, ZDHHC1, CLHC1, NMI, MCU, BTBD9, HOXC13, PHF21A, CHTF8, FAM90A1,
VPS41, JPT1, KLHL42, LTBP4, CEP72, F10, ARHGEF5, FMO4, CHP2, C1QTNF9B, STAG1, CHCHD6, MPP2, B4GALNT3, PTPRK, OMG, POLR3GL, IL16, BRPF3, TBL1XR1, RAD54L, USP20, OTOL1, RNF144B, ARL11,
TICRR, TBL1X, WNT8A, DDX60, GLE1, TWSG1, DCBLD2, OGFOD1, ACER1, PER2, MATK, IL2RB, ZNF395, YBX2, SLC27A5, SRSF2, SUGP2, PRKAG2, PARP3, DHX37, EPPK1, MTR, PEA15, MINDY2, TVP23B,
ANO9, ICA1, UBALD1, BTAF1, BIN3, FZD3, MBTPS2, LMNB2, PCDHGA11, RNF217, HDAC11, NFKBID, SP110, LMX1B, TTLL1, RGS3, AADAC, OLIG2, TIAM1, PDZD11, PKIG, CAMK2D, UBN1, MMS19, EML6,
SALL1, DGKG, GINS3, SKIC3, GCK, CRTAP, ZFP82, TAMM41, ZBTB26, NECTIN1, KRAS, KIF4A, PPP1R12A, LRRC52, MTMR6, HNF4A, LRRC66, RCOR1, ZC3H4, FKBP2, STRA8, SSBP2, LRRC18, GALM, AOC3,
FOXG1, XRCC2, ADGRA3, PRR23A, LACC1, DGKK, DAP, TAFA2, DCBLD1, PPM1G, MTMR1, ZMPSTE24, FKRP, WDR74, TAS2R40, ADCY6, SLC25A16, PLA2G4B, TMEM121B, SMPD4, FAM227B, MYO9B, LARP6, FNDC10, ATP6V0D2,
MANSC4, CELF3, FOXN4, SPATA2L, TRIM29, DSG1, ZHX3, GSPT2, CYP8B1, DDX42, SETD4, PSMB10, IRX6, MED10, ADPGK, ATAD1, ZNF585A, EDAR, MACROD2, DCAF7, KCNG1, LRRC8B, KCNA7, FKBP15, SPATA2,
GARIN1B, RIMS1, SLC71A2, NGRN, HINT2, BTN1A1, MKLN1, FGR, PTDSS2, EFL1, PLCXD3, CPNE6, CSRNP1, GNAI1, ARNT2, TIPE3, USP1, CMSS1, ALG3, POMK, DND1, VMA22, CRELD1, WDR12, RCHY1,
PTGIS, TEX13A, ZNF496, DHRS4, FBXO6, ZNF879, SLC8A1, COX17, TNNT3, SLC12A7, MTMR10, TWF2, TMEM9B, AFG1L, CXCR5, NVL, TMTC3, TIMM17B, OFD1, MED12, VASH1, UCHL1, SERPINA5, C11orf86, TNRC6C,
ECHDC1, SFXN3, NPBWR1, NXNL1, KIFC1, PAM, DGAT2, COL20A1, BPTF, BUB3, ERLEC1, ADAM7, NSMCE4A, PCNX4, FGF9, MYL2, SLAMF1, PSMD12, MARCKSL1, ABCA6, AQR, UBE2W, RIOK3, GADD45G, PPIB,
SPDEF, THAP2, SLC10A7, RBPJL, FGF6, GDA, DTYMK, ZDHHC4, HEXA, PLPP6, SPHKAP, PDE4B, FBXL9P, SRPX, IQCC, GPR62, SLC5A1, CD226, GALNT11, PCTP, FOXO4, TIMD4, CFAP20, AGO1, FAHD1,
NFIL3, SLC11A1, SPRR1A, GPR160, PRELID2, SUSD3, EYA1, CHEK1, ADGRA1, PHTF2, UBL4B, EPHB4, RGS18, GNAO1, DTX3, UCP1, TMOD4, STUB1, NDUFB10, SDF2L1, NUF2, BMS1, SPAM1, KLF14, LILRB3,
ANAPC13, MEGF8, SNRNP25, ABHD11, ZBTB35, SOBP, CLP1, CNOT1, SPMIP8, SLAMF9, BDH2, GPN1, SGK2, CAD, SLC7A8, PUM3, CD4, SLC16A14, ARHGAP32, ALDH1L2, STAB2, MAML3, ARHGAP17, SETD2, CHMP1A,
COL7A1, TMEM154, CCDC171, MTM1, MARCHF4, SLC35A4, ZNF446, PRICKLE3, TGM4, NFU1, LILRA5, LTBR, CDC34, CLEC11A, BCAT2, WNT9A, LGR5, BORCS7, KCNV2, MAPRE1, HAND1, PXDN, SGIP1, TMEFF1, PTK7,
KLHDC2, SMTN, C2orf42, AUNIP, ROBO2, CDH20, GEMIN8, ADAMTS15, CAV2, GATA4, HSPB7, LDB2, GPC6, SLC35G6, FLRT3, BBLN, NUDT14, SEH1L, GRM8, LINGO2, UCHL5, GLI3, MRPS21, GAB3, SLAMF6,
XXYLT1, ATP10A, SYT17, GINS4, PPP2R1A, APOA2, MGAM, CD300LB, TMEM131, GLIS1, ZC3H12B, CNOT2, CABLES1, BTG2, KCTD6, PRNP, COA5, GNPTAB, REPS2, NUPR2, NLRP4, GOT1, NUDT9, SERPINB4, ATP5F1A,
HAUS8, CENPE, SMAGP, KCNK10, TOPBP1, MAP10, RTL4, CD34, NRTN, TBX20, ALG5, BROX, ZNF24, EMILIN2, DNMBP, ADISSP, MAP4K1, AP2S1, NMNAT2, MYBPH, PDE9A, GNB1, PRR12, ELMOD2, EXPH5,
TEK, RAB27A, PLXND1, BCL2L10, GP1BA, JAML, HINFP, DMC1, RNF121, APLNR, ZC3H18, ALKBH8, TCEAL5, GRM2, MELTF, CNOT4, NFATC4, RBM20, LINS1, PPP4R2, SLC7A7, SREBF2, SH2D1B, CPE, RBM22,
TLE6, FILIP1, NLE1, OXGR1, ZNF282, WDR13, RASAL3, CBLN3, LHPP, PEX11A, MARCHF9, OGA, XDH, AFDN, CEP95, PDE3B, CBR4, SCNN1A, UBXN11, LZTS1, VRK1, AREL1, WDR33, G6PC2, SLC2A4,
STAC2, CYP1A2, BIRC5, CCDC137, SEMA3C, MAS1, LYSMD4, CDKN2B, PDLIM7, INHBE, ERLIN2, RCC1L, LSG1, LOC101928220, CCNB3, SLC31A2, CABCOCO1, TMEM54, CDH10, TBCB, MICAL1, PI4K2B, TJP2, SLC30A1, MEPCE,
DPY19L3, CER1, ATG7, PFKFB2, INSM1, DMRT1, ZNF212, FADS3, RFX7, VPS35, ZNF750, SLC7A6OS, NDUFA7, PALMD, UBASH3A, TIA1, TRPV6, ALG14, C6orf141, EIF3J, OSBPL6, DBP, NXT2, ELF2, LRRN4,
TMEM37, RHOBTB2, LAP3, ATP2A2, DVL1, AP2A2, PM20D1, ZAR1, TFPT, SLC3A2, NELL2, NELFE, AGAP1, COL23A1, MYOD1, SOCS6, LMBR1L, RNF128, EHD3, RAPGEF4, RTN4RL1, SLC25A35, TMEM217, TFDP1, AUP1,
PTH2R, FBXO2, TAX1BP3, DECR2, BMP4, FOXF2, YIPF4, ATG14, BZW1, RNPS1, CCDC191, RBP3, KCTD21, INTU, CNDP1, PPM1J, ADCK2, ADAD2, PI4KA, RTP1, PCBD2, PLIN2, SERPINI1, RSF1, TMT1B,
TMEM138, POLDIP2, RBM12B, COPS8, EMCN, ECI1, ZDHHC21, ZNF383, ASB5, UNCX, BDKRB1, CCDC54, MAMSTR, PPARG, UBE2R2, RTN1, AVPR2, PELI1

Low expression (228):
FAM209B, RECQL5, PLIN4, ZFHX4, NOG, EGR4, GGA2, NSDHL, ACVR2B, OCEL1, DRAXIN, MOV10L1, KLC1, ZC3H6, SLC4A9, MCMDC2, PCDHB2, FRYL, ENPEP, UBE2Z, LIN7C, NOVA1, IMPA1, UBE2E2, CD82,
CCL11, RPL5, LINGO4, ORMDL1, TOR1AIP2, LPIN1, COX4I1, NR1H2, TBX2, C11orf65, DDR1, SLC39A13, FBXW8, KIZ, MIEF2, ATRAID, CAB39, TLE5, PITX1, PHACTR3, VAT1, VMP1, SUFU, MOBP, TNS1,
GPRC6A, BUB1B, UCK2, SPAG4, RPL14, CKB, DENND4B, CKAP5, MAST1, TPRG1L, CAPZB, RPS14, NPAS4, PFDN5, OR6F1, ESD, LCOR, PRKAR2B, CLEC10A, ARHGEF1, BPNT2, ACYP2, SV2A, TXN, HOXB4,
ASB9, SLC27A4, DNMT3A, MRPS15, PPA1, SPTSSA, DCLRE1B, OSBPL9, AWAT2, GULP1, POLD1, MAP7, RSPO1, RAB31, RTL8C, SLC43A3, TRIP4, ATP5PB, CYTH4, PIP4P2, SLC22A13, CPSF1, PLCL1, CRYZL1, TNFAIP6,
UBP1, DYNC1H1, ACTR10, H2BC4, MIDN, RND2, PCYOX1, KCNJ10, PPP1R10, JAK3, GSX1, PTGFR, ZMYM5, NDUFA1, PPP1R9A, SMIM23, EPRS1, SNX14, EIF4G1, CCNDBP1, ALMS1, OSER1, ACBD3, KARS1, TOMM20,
ZNF579, RBM5, COL12A1, DYNLT3, SSRP1, EEF2KMT, ARHGAP21, CLEC14A, PON3, VWF, SENP5, HABP4, PLCB4, NRIP2, SLC4A3, RCAN2, ANAPC5, LPAR1, LDB1, TALDO1, SRP72, ZSCAN12, KMT5A, STON2, MACROH2A2,
ARL3, PDCD6IP, PSEN1, RTRAF, UGT3A1, NEFL, FRMPD4, MNS1, SIN3B, KLK6, SFI1, SF3B2, PHB2, TRPM7, PROM1, RPS10, DAAM1, COL15A1, TOP2A, ADGB, CYCS, H3C8, C9orf152, CSRP1, UROD,
ADAMTS10, SHD, PTAR1, EZR, XPR1, ABHD4, ANXA1, DOCK10, ABCD3, PLEKHG3, TTYH2, ACTR1A, PNMA3, ZNF23, CELSR3, OPN3, PKN2, SLC10A6, TNS2, MB21D2, TXLNG, PPM1B, PLOD1, CAP1, ID1,
SHANK2, TAGLN3, ZNF507, APLP2, HSPE1, SMARCAL1, KRTDAP, TRMU, SMAD1, RNF114, SLC41A1, GALE, RARRES2, MAP2K7, ZNF827, MFAP1, ARID5B, LRRC3C, GNB3, TMOD1, COL11A2, ITPK1, IMP3, TTPA, PDHB,
GADD45GIP1, UBAP2, RNF103
